CZC-25146
Homo sapiens, Probes & Drugs

Targets (4):
- CAMKK2 (calcium/calmodulin dependent protein kinase kinase 2): biochemical pActivity 7.29
- GSK3A (glycogen synthase kinase 3 alpha): biochemical pActivity 4.7
- LRRK2 (leucine rich repeat kinase 2): biochemical pActivity 8.32
- MAPK15 (mitogen-activated protein kinase 15): biochemical pActivity 5.55
